Isradipine
Homo sapiens, Harmonizome dataset HMDB Metabolites of Enzymes

Link: http://www.hmdb.ca/metabolites/HMDB14415
Set type: metabolite
Association: protein-metabolite associations by manual literature curation
Measurement: association by literature curation

Genes (8):
CACNA1D, CACNA1C, CACNA2D1, CACNA1S, CACNA2D2, CACNB2, CACNA1H, CYP3A4
